proton-transporting V-type ATPase, V0 domain
Xenopus tropicalis, Gene Ontology annotations

A protein complex that forms part of a proton-transporting V-type ATPase and mediates proton transport across a membrane. The V0 complex consists of at least four different subunits (a,c,d and e); six or more c subunits form a proton-binding rotor ring.

Identifier: GO:0033179
Parent terms: is a proton-transporting two-sector ATPase complex, proton-transporting domain; part of proton-transporting V-type ATPase complex
Child terms with annotated genes: vacuolar proton-transporting V-type ATPase, V0 domain (6)
Aspect: cellular component
Evidence codes: IEA electronic annotation

Genes annotated directly: part of, IEA (10):
atp6v0b, atp6v0a4, atp6v0e2, atp6v0a2, atp6v0a1, tcirg1, atp6v0d2, atp6v0d1, atp6v0c, atp6v0e1
